PFOCR Pathway Figure Associations 2024
Organism: Homo sapiens
Source: Harmonizome
Sets of genes/proteins extracted from pathway figures in research publications using optical character recognition, updated for 2024

CD36, CD44, CD47, CHAD, VWF (PMC2631022__F1; ECM-receptor interaction pathway enriched by human switch-like genes (Pathway Figure Optical Character Recognition, ))
CCND1, RAP1A, STAT3 (PMC10894496__F8; Optimized New Shengmai Powder modulation of cAMP/Rap1A signaling pathway attenuates myocardial fibrosis in heart failure (Pathway Figure Optical Character Recognition, ))
APC, CTNNB1, LRP5, LRP6 (PMC2413267__F1; Wnt Signaling and Skeletal Development (Pathway Figure Optical Character Recognition, ))
IL4R, IRF9, JAK1, JAK2, TYK2 (PMC10495745__F2; Activation of the JAK‐STAT signaling pathway in macrophages (Pathway Figure Optical Character Recognition, ))
GHR, IGF1, JAK2, SRC (PMC10531306__F2; Exon 3-Deleted Growth Hormone Receptor (d3GHR) Polymorphism—A Favorable Backdoor Mechanism for the GHR Function (Pathway Figure Optical Character Recognition, ))
CCND1, STAT3 (PMC11352994__F7; Schematic overview of the B7-H4-mediated signalling pathway in trophoblast cells in patients with early-onset PE (Pathway Figure Optical Character Recognition, ))
BRAF, KRAS, TP53 (PMC2679364__F6; OVARIAN CANCER (Pathway Figure Optical Character Recognition, ))
MTOR, NLRP3, TREM2 (PMC11013124__F1; Neuroinflammation of Microglial Regulation in Alzheimer’s Disease: Therapeutic Approaches (Pathway Figure Optical Character Recognition, ))
CAT, EGF, HRG, SRC (PMC1682017__F5; Effect of HRG stimulation versus EGF stimulation in high HER2-expressing cells (Pathway Figure Optical Character Recognition, ))
GSK3B, IRS1, IRS2, MTOR, TSC1 (PMC2921082__F4; Dual regulation of fuel metabolism and cell viability by adenosine monophosphate-activated protein kinase (Pathway Figure Optical Character Recognition, ))
ATF4, GPX4, SLC3A2, SLC7A11 (PMC11153983__F6; Illustration of the mechanism of DHA inhibiting T-ALL cell viability, inducing ferroptosis by modulating the SLC7A11-GPX4 signaling pathway and provoking ER stress (Pathway Figure Optical Character Recognition, ))
HNRNPA1, MTOR (PMC10042294__F7; Dark side of mRNA translation and the translation machinery in glioblastoma (Pathway Figure Optical Character Recognition, ))
PGM1, TAL1, TPI1, UAP1 (PMC120784__F11; Upper part of the glycolytic pathway and pathways for production of glycerol, trehalose, and glycogen, with all proteins and their isoforms indicated (Pathway Figure Optical Character Recognition, ))
ATG4B, ATG7, BAG3, CCT2, HSPB8 (PMC10531041__F2; Stress Response in Autophagy Processes and Aging-Related Diseases (Pathway Figure Optical Character Recognition, ))
ATM, ATR, CDC25A, CDK2 (PMC1326326__F3; Proposed regulation of Cdc25A at the G1 and intra-S-phase checkpoints (Pathway Figure Optical Character Recognition, ))
BAX, EGFR, FASN, IGF1R (PMC11206589__F1; Synergic Role of Dietary Bioactive Compounds in Breast Cancer Chemoprevention and Combination Therapies (Pathway Figure Optical Character Recognition, ))
CYP11B1, CYP11B2, CYP21A2 (PMC10137494__F2; Steroid synthesis pathway (Pathway Figure Optical Character Recognition, ))
ATF6, BAX, FAS (PMC10930821__F3; Summary model for the c-Jun N-terminal kinase (JNK)/c-Jun/activator protein 1 (AP-1)-mediated signaling pathway in anticancer drug-induced cell death (Pathway Figure Optical Character Recognition, ))
EGFR, SMAD2, SMAD3, SMAD4 (PMC11079208__F3; HER-2/EGFR signaling pathway in breast cancer (Pathway Figure Optical Character Recognition, ))
PTCH1, SMO, SUFU (PMC2691147__F1; Hh signalling–a simplified model (Pathway Figure Optical Character Recognition, ))
CGAS, FEN1, NLRP3, STIM1 (PMC10838060__F10; CGAS-STING by metal ions (Pathway Figure Optical Character Recognition, ))
CCN2, ETS1, FLI1, SMAD1, SRC (PMC3132735__F7; CCN2 Is Required for the TGFB Induced Activation of Smad1 - Erk1/2 Signaling Network (Pathway Figure Optical Character Recognition, ))
CALM1, GATA4, MED1, MEF2C, NCOR1, TBX5 (PMC11204236__F11; Proposed model illustrating the network of molecular mechanisms governed by miR-1 during early differentiation of the cardiac sinoatrial region (Pathway Figure Optical Character Recognition, ))
IL1R1, MTOR, RPS6, STAT3, TNF (PMC10744232__F3; Pomegranate (Punica granatum L.) and Its Rich Ellagitannins as Potential Inhibitors in Ulcerative Colitis (Pathway Figure Optical Character Recognition, ))
FAS, IMPACT, LEP, MAG, TG (PMC11084201__F18; Mechanisms of MPs’ impacts on the liver (Pathway Figure Optical Character Recognition, ))
BAD, GSK3B, PTEN (PMC3143377__F2; Molecular Targeted Approaches in Mantle Cell lymphoma. (Pathway Figure Optical Character Recognition, ))
CBL, ERF, MYB (PMC11003173__F10; Hypothetical modules and cold response pathways of eggplant (Pathway Figure Optical Character Recognition, ))
ARF6, CD63, MTOR, PLD1, PLD2 (PMC10854678__F9; Arf6 signaling pathway, the inhibitors used in this study, and a model of MuLV Gag release (Pathway Figure Optical Character Recognition, ))
CCND1, CTNNB1, GSDMD, NLRP3, TLR4, WNT2 (PMC10945329__F9; ADSCs-Exo pathway reduces pyroptosis and improves tissue regeneration in the liver, which has been injured by ischemia-reperfusion and partial resection (Pathway Figure Optical Character Recognition, ))
IRAK1, MYD88, RAC1, SOD1, TRAF6 (PMC3166203__F13; Redoxosome formation in IL-1 signaling (Pathway Figure Optical Character Recognition, ))
